Organism: Danio rerio
Source: FishEnrichr library GO Biological Process GeneRIF Predicted zscore
Set type: genes predicted for the term from their co-expression with genes already linked to it

Genes (108):
- acvrl1 (activin A receptor like type 1)
- akap12b (A-kinase anchoring protein 12b)
- alcamb (activated leukocyte cell adhesion molecule b)
- apela (apelin receptor early endogenous ligand)
- bmp2b (bone morphogenetic protein 2b)
- bmp7a (bone morphogenetic protein 7a)
- ccnd1 (cyclin D1)
- cdkn1ca (cyclin dependent kinase inhibitor 1Ca)
- cdx4 (caudal type homeobox 4)
- cenpw (centromere protein W)
- cers2b (ceramide synthase 2b)
- cert1a (ceramide transporter 1a)
- chrd (chordin)
- crabp2b (cellular retinoic acid binding protein 2, b)
- creb3l2 (cAMP responsive element binding protein 3 like 2)
- crispld2 (cysteine rich secretory protein LCCL domain containing 2)
- csad (cysteine sulfinic acid decarboxylase)
- cxcl18b (chemokine (C-X-C motif) ligand 18b)
- cyp2aa9 (cytochrome P450, family 2, subfamily AA, polypeptide 9)
- ddx27 (DEAD-box helicase 27)
- ddx39ab (DExD-box helicase 39Ab)
- dhfr (dihydrofolate reductase)
- dkc1 (dyskerin pseudouridine synthase 1)
- dpt (dermatopontin)
- dpy30 (dpy-30 histone methyltransferase complex regulatory subunit)
- dvl2 (dishevelled segment polarity protein 2)
- efnb2b (ephrin B2b)
- egfra (epidermal growth factor receptor a (erythroblastic leukemia viral (v-erb-b) oncogene homolog, avian))
- egr1 (early growth response 1)
- eif4ebp3l (eukaryotic translation initiation factor 4E binding protein 3, like)
- elavl1a (ELAV like RNA binding protein 1a)
- etv4 (ETS variant transcription factor 4)
- fbl (fibrillarin rRNA 2'-O-methyltransferase)
- fgf24 (fibroblast growth factor 24)
- fosab (Fos proto-oncogene, AP-1 transcription factor subunit b)
- foxh1 (forkhead box H1)
- fzd7a (frizzled class receptor 7a)
- gar1 (GAR1 ribonucleoprotein)
- gata2a (GATA binding protein 2a)
- gata6 (GATA binding protein 6)
- gpc4 (glypican 4)
- greb1 (growth regulating estrogen receptor binding 1)
- gsc (goosecoid)
- has2 (hyaluronan synthase 2)
- hdac1 (histone deacetylase 1)
- her1 (hairy-related 1)
- her5 (hairy-related 5)
- her7 (hairy and enhancer of split related-7)
- her8a (hairy-related 8a)
- hes3 (hes family bHLH transcription factor 3)
- hnf1ba (HNF1 homeobox Ba)
- hspb1 (heat shock protein family B (small) member 1)
- id1 (inhibitor of DNA binding 1, HLH protein)
- irx7 (iroquois homeobox 7)
- jdp2b (Jun dimerization protein 2b)
- kri1 (KRI1 homolog)
- krt8 (keratin 8)
- lama1 (laminin subunit alpha 1)
- lamb1a (laminin subunit beta 1a)
- lft1 (lefty1)
- meox1 (mesenchyme homeobox 1)
- metap2b (methionyl aminopeptidase 2b)
- msgn1 (mesogenin 1)
- mych (myelocytomatosis oncogene homolog)
- myf5 (myogenic factor 5)
- nkx2.7 (NK2 transcription factor related 7)
- nog1 (noggin 1)
- nolc1 (nucleolar and coiled-body phosphoprotein 1)
- nop10 (NOP10 ribonucleoprotein homolog (yeast))
- nucleolin (nucleolin multifunctional protein)
- nxt2 (nuclear transport factor 2-like export factor 2)
- olig4 (oligodendrocyte transcription factor 4)
- otx2a (orthodenticle homeobox 2a)
- pcna (proliferating cell nuclear antigen)
- pes1 (pescadillo ribosomal biogenesis factor 1)
- pip5k1aa (phosphatidylinositol-4-phosphate 5-kinase, type I, alpha, a)
- psenen (presenilin enhancer, gamma-secretase subunit)
- ren (renin)
- ripply1 (ripply transcriptional repressor 1)
- ruvbl2 (RuvB-like AAA ATPase 2)
- sae1 (SUMO1 activating enzyme subunit 1)
- sdc4 (syndecan 4)
- sfrp1a (secreted frizzled-related protein 1a)
- slc16a1b (solute carrier family 16 member 1b)
- slc26a6l1 (solute carrier family 26 member 6, like 1)
- slc43a1a (solute carrier family 43 member 1a)
- slc4a2a (solute carrier family 4 member 2a)
- slc5a12 (solute carrier family 5 member 12)
- smo (smoothened, frizzled class receptor)
- snai1a (snail family zinc finger 1a)
- snu13b (SNU13 homolog, small nuclear ribonucleoprotein b (U4/U6.U5))
- snw1 (SNW domain containing 1)
- socs3a (suppressor of cytokine signaling 3a)
- sox19a (SRY-box transcription factor 19a)
- sox3 (SRY-box transcription factor 3)
- sp5l (Sp5 transcription factor-like)
- spry4 (sprouty homolog 4 (Drosophila))
- ssrp1a (structure specific recognition protein 1a)
- szl (sizzled)
- tbx16 (T-box transcription factor 16)
- tcf21 (transcription factor 21)
- tp53 (tumor protein p53)
- utp25 (UTP25 small subunit processor component)
- vegfd (vascular endothelial growth factor D)
- vox (ventral homeobox)
- wls (Wnt ligand secretion mediator)
- wt1b (WT1 transcription factor b)
- yap1 (Yes1 associated transcriptional regulator)

Gene set: epithelial cell development (GO:0002064)
